rno-miR-653-5p
Rattus norvegicus, miRDB v6.0

Method: targets predicted by MirTarget, scored from 50 to 100; a score above 80 is most likely real

Predicted targets, score 80 to 90 (63):
- Acsm3 (acyl-CoA synthetase medium-chain family member 3)
- Ankrd40 (ankyrin repeat domain 40)
- Atp11a (ATPase phospholipid transporting 11A)
- Bltp3b (bridge-like lipid transfer protein family member 3B)
- Bmp5 (bone morphogenetic protein 5)
- Btbd1 (BTB domain containing 1)
- Cbll1 (Cbl proto-oncogene like 1)
- Cep15 (centrosomal protein 15)
- Cftr (CF transmembrane conductance regulator)
- Cnr1 (cannabinoid receptor 1)
- Cox7b (cytochrome c oxidase subunit 7B)
- Crh (corticotropin releasing hormone)
- Cul3 (cullin 3)
- Cyp2c23 (cytochrome P450, family 2, subfamily c, polypeptide 23)
- Dcph1 (damage control phosphatase 1)
- Dcun1d5 (defective in cullin neddylation 1 domain containing 5)
- Dlgap1 (DLG associated protein 1)
- Drc8 (dynein regulatory complex subunit 8)
- Eeig2 (EEIG family member 2)
- Elavl2 (ELAV like RNA binding protein 2)
- Enpp4 (ectonucleotide pyrophosphatase/phosphodiesterase 4)
- F8a1 (coagulation factor VIII-associated 1)
- Fhl1 (four and a half LIM domains 1)
- Fmr1 (fragile X messenger ribonucleoprotein 1)
- Fra10ac1 (FRA10A associated CGG repeat 1)
- Gcc2 (GRIP and coiled-coil domain containing 2)
- Glcci1 (glucocorticoid induced 1)
- Hdac8 (histone deacetylase 8)
- Hivep2 (HIVEP zinc finger 2)
- Hyou1 (hypoxia up-regulated 1)
- Igsf3 (immunoglobulin superfamily, member 3)
- Il33 (interleukin 33)
- Kifbp (kinesin family binding protein)
- Klk11 (kallikrein related-peptidase 11)
- Lmo4 (LIM domain only 4)
- Lsm6 (LSM6 homolog, U6 small nuclear RNA and mRNA degradation associated)
- Mecom (MDS1 and EVI1 complex locus)
- Myh3 (myosin heavy chain 3)
- Mypn (myopalladin)
- Nrip3 (nuclear receptor interacting protein 3)
- Nudt1 (nudix hydrolase 1)
- Nutf2 (nuclear transport factor 2)
- Olfm3 (olfactomedin 3)
- Otulin (OTU deubiquitinase with linear linkage specificity)
- Ppp2r3a (protein phosphatase 2, regulatory subunit B'', alpha)
- Prtg (protogenin)
- Ptpn12 (protein tyrosine phosphatase, non-receptor type 12)
- Rsbn1 (round spermatid basic protein 1)
- Scn2a (sodium voltage-gated channel alpha subunit 2)
- Sco1 (synthesis of cytochrome C oxidase 1)
- Septin9 (septin 9)
- Shtn1 (shootin 1)
- Snap91 (synaptosome associated protein 91)
- Sorcs3 (sortilin-related VPS10 domain containing receptor 3)
- Tmem59 (transmembrane protein 59)
- Traf3 (Tnf receptor-associated factor 3)
- Trhde (thyrotropin-releasing hormone degrading enzyme)
- Tspan13 (tetraspanin 13)
- Uqcrb (ubiquinol-cytochrome c reductase binding protein)
- Usp46 (ubiquitin specific peptidase 46)
- Vegfd (vascular endothelial growth factor D)
- Zfp799 (zinc finger protein 799)
- Zmym3 (zinc finger MYM-type containing 3)

Predicted targets, score 90 to 100 (40):
- Akap8 (A-kinase anchoring protein 8)
- Arhgap12 (Rho GTPase activating protein 12)
- Basp1 (brain abundant, membrane attached signal protein 1)
- Bckdhb (branched chain keto acid dehydrogenase E1 subunit beta)
- Cfap276 (cilia and flagella associated protein 276)
- Cks1b (CDC28 protein kinase regulatory subunit 1B)
- Cox11 (cytochrome c oxidase copper chaperone COX11)
- Cr1l (complement C3b/C4b receptor 1 like)
- Crisp1 (cysteine-rich secretory protein 1)
- Elf2 (E74 like ETS transcription factor 2)
- Fhod3 (formin homology 2 domain containing 3)
- Gabra5 (gamma-aminobutyric acid type A receptor subunit alpha 5)
- Hdx (highly divergent homeobox)
- Hyal4 (hyaluronidase 4)
- Kif2a (kinesin family member 2A)
- LOC681325 (hypothetical protein LOC681325)
- Lrrc4c (leucine rich repeat containing 4C)
- Lrrtm3 (leucine rich repeat transmembrane neuronal 3)
- Mab21l1 (mab-21 like 1)
- Meis2 (Meis homeobox 2)
- Nhsl3 (NHS like 3)
- Ptpn4 (protein tyrosine phosphatase, non-receptor type 4)
- Rb1cc1 (RB1-inducible coiled-coil 1)
- Rragb (Ras-related GTP binding B)
- Schip1 (schwannomin interacting protein 1)
- Scyl2 (SCY1 like pseudokinase 2)
- Slc22a17 (solute carrier family 22, member 17)
- Slc26a3 (solute carrier family 26 member 3)
- Smad1 (SMAD family member 1)
- Snx4 (sorting nexin 4)
- Sort1 (sortilin 1)
- Tbc1d8 (TBC1 domain family, member 8)
- Tbx22 (T-box transcription factor 22)
- Tfg (trafficking from ER to golgi regulator)
- Tmem132b (transmembrane protein 132B)
- Tmem220 (transmembrane protein 220)
- Ybx1 (Y box binding protein 1)
- Zfhx4 (zinc finger homeobox 4)
- Zfp280d (zinc finger protein 280D)
- Zfp507 (zinc finger protein 507)
